# MYT1 (myelin transcription factor 1)

Organism: Homo sapiens
Source: ChEA3 tissue library, liver
Content: genes co-expressed with the factor in samples of this tissue

Co-expressed genes (300):
TRIM10, TMCC2, KRT1, RUNDC3A, IL40, HMBS, BPGM, TSPO2, YPEL4, HBA2, SHISA7, AHSP, PHOSPHO1, TSPAN32, HBM, HEMGN, NATD1, FHDC1, RHCE, PIGQ, EPOR, EPB42, ABCC13, HBZ, HBA1,
DCAF12, BTNL10P, OSBP2, E2F2, SLC22A16, FAM178B, XPO7, RIPOR3, CTC-756D1.1, CLK3, GKN2, NT5DC4, HBB, FOXD4L1, EIF5AP2, TCEAL5, ACSL6, MYL4, REXO1L4P, DMTN, SLC25A39, HBZP1, RBM38, PPOX, ANKLE1,
DUSP21, FAM117A, ACHE, AC104389.1, UROD, DHRS13, PRDX2, ALAS2, OR10X1, IFIT1B, CR1L, NARF, KLF1, LYL1, SLC4A1, ANKRD9, Z84721.4, STK11, RPP40P2, GYPE, TFDP1, BLVRB, SLC38A5, MARCHF8, MXD3,
ATP1B2, GYPA, NF1P10, TRAK2, UBE2O, FECH, SLC22A4, ATOSB, MFSD2B, SLC14A1, RAB3IL1, PIM1, TANGO2, C21orf58, OR51A1P, ABCB6, KEL, HTRA2, MIGA2, HMGB2, ABCB10, PPME1, RNF123, GYPB, C9orf40,
SPMAP2L, SLC6A9, GYPC, HBQ1, TENT5C, CTD-2008P7.7, VCF1, FOXO4, MT1H, ERMAP, RP11-285A15.1, GATA1, FKBP8, SMIM1, ODAD4, ATG4D, ICAM4, NPRL3, RAD23A, TREML2, TBC1D22B, FBXO7, AC083760.1, RP11-379K17.5, TAL1,
CDKN2D, ST6GALNAC4, ABCA7, NFE2, SNCA, HERC2P2, RCCD1, C11orf21, CYP19A1, RP11-512G4.1, RP11-712C7.2, RNF10, USP9YP34, IBA57, MED28P5, TOMM22P1, ADD2, NUF2, GLRX5, HBG2, MPTX1, CPOX, E2F8, TROAP, NUSAP1,
DPF3, AP2A1, STRADB, RHD, MINPP1, KIF22, TOP1, RPIA, UBAC1, OR52J3, AC092642.1, OR4K15, NF1P8, KMT5A, EIF4HP2, TRIM58, EIF2AK1, HECTD4, ZNF273, ESPL1, SOX6, TCP11L2, ASH2L, RP11-486O13.3, H1-0,
BMP15, MAG, SELENBP1, KIFC1, PITHD1, DNAJC9, MIMS2, H2AX, CTC-352P4.1, EHBP1L1, OR2M4, OR2T12, RUMY2, KAT2B, NCAPG, ARHGAP33, RFESD, CDCA8, HJURP, R3HDM4, MED25, DNAJC6, NEK2P4, ARHGAP19, GTSE1,
RP11-12A20.7, TERF2IP, CDCA4, CTC-523E23.9, MYBL2, TACC3, MAN2A2, LIG1, ANP32B, MAP2K3, BTRC, OR2T33, ZDHHC17, PIP5K1B, SLC36A1, CDC27, CMAS, CKAP2L, TSPAN17, CHST2, MT1G, FBXO9, MARCHF3, KIF15, DLGAP5,
HNRNPA1P11, KIF18B, VPREB1, NSD2, MARK3, SPECC1, OR2W3, SPTB, PPT2, CCNE1, CCNB2, PRC1, RP11-163O19.16, YOD1, UROS, RUMY4, CROCCP2, RUMY1, HERC2P9, MTCYBP2, SPATA9, RP5-947P14.2, TMOD1, E2F4, EPB41,
CFAP119, ATG9A, RRM2, CD36, TSPAN5, CCNF, AKAP8L, KIF4A, CDCA3, UCP2, GTPBP1, WDR26, EGFL8, SNX22, CHTF18, GTPBP2, HMMR, PAQR9, SLC6A8, ALAD, GDPD5, DYRK3, CIP2A, ESPN, GMPR,
RP11-379K17.2, PKMYT1, SLC11A2, TNS1, DCLRE1B, ATG14, MBOAT2, PNP, CDKN2C, APOBEC2, FABP5P15, BSDC1, AC009477.7, SHCBP1, ST3GAL2, ABCC5, DZIP3, KLF3, AMMECR1, CCNDBP1, FLACC1, HK1, CFAP210, BEX1, DCAF12L1
